LEO1 (LEO1 component of Paf1/RNA polymerase II complex)
Homo sapiens, TransmiR v3, ChIP-seq

Level 1: binding at a predicted promoter (216):
hsa-let-7g hsa-mir-10393 hsa-mir-10394 hsa-mir-10396a hsa-mir-10399 hsa-mir-10401 hsa-mir-1184-1 hsa-mir-12127 hsa-mir-12130 hsa-mir-12136 hsa-mir-1234 hsa-mir-1244-1 hsa-mir-1248 hsa-mir-1255a hsa-mir-1255b-2 hsa-mir-1256 hsa-mir-1266 hsa-mir-128-2 hsa-mir-1282 hsa-mir-129-2 hsa-mir-1291 hsa-mir-1301 hsa-mir-1302-10 hsa-mir-1302-2 hsa-mir-1302-3
hsa-mir-1303 hsa-mir-130b hsa-mir-142 hsa-mir-1470 hsa-mir-15a hsa-mir-15b hsa-mir-16-1 hsa-mir-16-2 hsa-mir-17 hsa-mir-181a-2 hsa-mir-181b-2 hsa-mir-18a hsa-mir-1908 hsa-mir-191 hsa-mir-19a hsa-mir-19b-1 hsa-mir-200a hsa-mir-200b hsa-mir-20a hsa-mir-219a-1 hsa-mir-2355 hsa-mir-23a hsa-mir-24-2 hsa-mir-2467 hsa-mir-26b
hsa-mir-27a hsa-mir-301a hsa-mir-301b hsa-mir-30b hsa-mir-30d hsa-mir-3115 hsa-mir-3125 hsa-mir-3133 hsa-mir-3138 hsa-mir-3143 hsa-mir-3153 hsa-mir-3155a hsa-mir-3173 hsa-mir-3178 hsa-mir-3180-1 hsa-mir-3187 hsa-mir-3188 hsa-mir-3189 hsa-mir-3190 hsa-mir-3198-2 hsa-mir-3202-1 hsa-mir-3605 hsa-mir-3609 hsa-mir-3610 hsa-mir-3613
hsa-mir-3620 hsa-mir-3648-1 hsa-mir-3648-2 hsa-mir-3652 hsa-mir-3657 hsa-mir-3658 hsa-mir-3661 hsa-mir-3666 hsa-mir-3677 hsa-mir-3678 hsa-mir-3680-2 hsa-mir-378i hsa-mir-3912 hsa-mir-3913-1 hsa-mir-3913-2 hsa-mir-3919 hsa-mir-3926-1 hsa-mir-422a hsa-mir-425 hsa-mir-429 hsa-mir-4296 hsa-mir-4304 hsa-mir-4321 hsa-mir-4440 hsa-mir-4441
hsa-mir-4442 hsa-mir-4444-1 hsa-mir-4466 hsa-mir-4469 hsa-mir-4476 hsa-mir-4477a hsa-mir-4504 hsa-mir-4505 hsa-mir-4522 hsa-mir-4530 hsa-mir-454 hsa-mir-4540 hsa-mir-4638 hsa-mir-4658 hsa-mir-4666a hsa-mir-4667 hsa-mir-4672 hsa-mir-4677 hsa-mir-4681 hsa-mir-4683 hsa-mir-4685 hsa-mir-4710 hsa-mir-4712 hsa-mir-4726 hsa-mir-4734
hsa-mir-4736 hsa-mir-4741 hsa-mir-4742 hsa-mir-4745 hsa-mir-4754 hsa-mir-4761 hsa-mir-4767 hsa-mir-4771-2 hsa-mir-4793 hsa-mir-4794 hsa-mir-4797 hsa-mir-4804 hsa-mir-505 hsa-mir-5188 hsa-mir-5192 hsa-mir-5194 hsa-mir-548aa-2 hsa-mir-548ak hsa-mir-548d-1 hsa-mir-548e hsa-mir-548f-3 hsa-mir-548s hsa-mir-5584 hsa-mir-559 hsa-mir-564
hsa-mir-5690 hsa-mir-5692a-2 hsa-mir-5693 hsa-mir-5703 hsa-mir-590 hsa-mir-593 hsa-mir-607 hsa-mir-6125 hsa-mir-6129 hsa-mir-613 hsa-mir-6131 hsa-mir-616 hsa-mir-630 hsa-mir-632 hsa-mir-640 hsa-mir-643 hsa-mir-644a hsa-mir-6501 hsa-mir-6505 hsa-mir-6511a-1 hsa-mir-6515 hsa-mir-6529 hsa-mir-664b hsa-mir-670 hsa-mir-6719
hsa-mir-6724-1 hsa-mir-6724-3 hsa-mir-6738 hsa-mir-6740 hsa-mir-6747 hsa-mir-6762 hsa-mir-6764 hsa-mir-6766 hsa-mir-6770-1 hsa-mir-6775 hsa-mir-6782 hsa-mir-6797 hsa-mir-6805 hsa-mir-6807 hsa-mir-6819 hsa-mir-6832 hsa-mir-6834 hsa-mir-6839 hsa-mir-6850 hsa-mir-6859-1 hsa-mir-6859-2 hsa-mir-6859-3 hsa-mir-6868 hsa-mir-6873 hsa-mir-6886
hsa-mir-6889 hsa-mir-7-3 hsa-mir-7109 hsa-mir-7111 hsa-mir-7161 hsa-mir-760 hsa-mir-762 hsa-mir-7705 hsa-mir-7845 hsa-mir-8055 hsa-mir-8066 hsa-mir-9-2 hsa-mir-922 hsa-mir-92a-1 hsa-mir-940 hsa-mir-942

Level 2: binding at a promoter supported by high-throughput data (97):
- hsa-mir-1281
- hsa-mir-3175
- hsa-mir-6768
- hsa-mir-637
- hsa-mir-4449
- hsa-mir-933
- hsa-mir-1302-11
- hsa-mir-625
- hsa-mir-30c-1
- hsa-mir-25
- hsa-mir-612
- hsa-mir-93
- hsa-mir-324
- hsa-mir-3193
- hsa-mir-1226
- hsa-mir-4779
- hsa-let-7a-1
- hsa-mir-5695
- hsa-mir-1292
- hsa-mir-623
- hsa-mir-155
- hsa-mir-6849
- hsa-mir-6857
- hsa-mir-107
- hsa-mir-4482
- hsa-mir-5047
- hsa-mir-106b
- hsa-mir-6777
- hsa-mir-4747
- hsa-mir-6748
- hsa-let-7f-1
- hsa-mir-636
- hsa-mir-3137
- hsa-mir-4263
- hsa-mir-4659a
- hsa-mir-4706
- hsa-mir-98
- hsa-mir-4755
- hsa-mir-586
- hsa-mir-150
- hsa-mir-6739
- hsa-mir-30e
- hsa-mir-4751
- hsa-mir-103a-1
- hsa-mir-141
- hsa-mir-4647
- hsa-mir-6728
- hsa-mir-4639
- hsa-mir-200c
- hsa-mir-4420
- hsa-mir-558
- hsa-mir-320e
- hsa-mir-6882
- hsa-mir-6831
- hsa-mir-6514
- hsa-mir-624
- hsa-mir-4663
- hsa-mir-1252
- hsa-mir-1304
- hsa-let-7f-2
- hsa-mir-591
- hsa-mir-6084
- hsa-mir-7974
- hsa-mir-378e
- hsa-mir-4512
- hsa-mir-627
- hsa-mir-3136
- hsa-mir-4738
- hsa-let-7d
- hsa-mir-103a-2
- hsa-mir-4680
- hsa-mir-6079
- hsa-mir-33a
- hsa-mir-6875
- hsa-mir-4485
- hsa-mir-5698
- hsa-mir-3655
- hsa-mir-4489
- hsa-mir-6835
- hsa-mir-3064
- hsa-mir-939
- hsa-mir-5000
- hsa-mir-3177
- hsa-mir-1539
- hsa-mir-937
- hsa-mir-579
- hsa-mir-1537
- hsa-mir-3157
- hsa-mir-3146
- hsa-mir-7-1
- hsa-mir-3917
- hsa-mir-1296
- hsa-let-7i
- hsa-mir-3128
- hsa-mir-4700
- hsa-mir-6758
- hsa-mir-33b
